GO term: cytoplasmic side of apical plasma membrane
Species: Mus musculus
Database: Gene Ontology annotations
Description: The leaflet of the apical region of the plasma membrane that faces the cytoplasm, including any protein embedded in, attached to, or peripherally associated with it.
Identifier: GO:0098592
Parent terms: is a cytoplasmic side of plasma membrane; part of apical plasma membrane
Aspect: cellular component
Evidence codes: IBA biological aspect of ancestor; IEA electronic annotation; ISO sequence orthology; ISS sequence or structural similarity

Genes annotated directly (1):
- C2cd2l (C2 calcium-dependent domain containing 2-like): colocalizes with, ISS; IBA; IEA; ISO
